Regulator: CEBPZ (CCAAT enhancer binding protein zeta)
Species: Homo sapiens
Database: RegNetwork

Targets (10):
- APC (APC regulator of Wnt signaling pathway)
- COL11A1 (collagen type XI alpha 1 chain)
- COL1A2 (collagen type I alpha 2 chain)
- GZMB (granzyme B)
- LAG3 (lymphocyte activating 3)
- MLH1 (mutL homolog 1)
- NFYB (nuclear transcription factor Y subunit beta)
- SOX9 (SRY-box transcription factor 9)
- TP53 (tumor protein p53)
- TP73 (tumor protein p73)
